microRNA set: Activation of ATR in response to replication stress
Species: Homo sapiens
Database: miEAA, miRPathDB Reactome mature

microRNAs (13):
- hsa-miR-34a-5p
- hsa-miR-145-5p
- hsa-miR-192-5p
- hsa-miR-193b-3p
- hsa-miR-5092
- hsa-miR-6729-5p
- hsa-miR-503-5p
- hsa-miR-92a-3p
- hsa-miR-4649-5p
- hsa-miR-615-3p
- hsa-miR-215-5p
- hsa-miR-1-3p
- hsa-miR-885-5p
